# Abnormal Osteoclast Differentiation MP:0008396

Organism: Mus musculus
Source: Enrichr library MGI Mammalian Phenotype Level 4 2024
Set type: genes associated with a phenotype
Resource: http://www.informatics.jax.org/

Genes (80):
- Ccn3 (cellular communication network factor 3)
- Cebpb (CCAAT/enhancer binding protein beta)
- Lif (leukemia inhibitory factor)
- Adam8 (a disintegrin and metallopeptidase domain 8)
- Tyrobp (TYRO protein tyrosine kinase binding protein)
- Tob2 (transducer of ERBB2, 2)
- Was (Wiskott-Aldrich syndrome)
- Nos1 (nitric oxide synthase 1, neuronal)
- Camk4 (calcium/calmodulin-dependent protein kinase IV)
- Syk (spleen tyrosine kinase)
- Notch2 (notch 2)
- Inpp4b (inositol polyphosphate-4-phosphatase, type II)
- Gsn (gelsolin)
- Gpr55 (G protein-coupled receptor 55)
- Fos (Fos proto-oncogene, AP-1 transcription factor subunit)
- Pdk4 (pyruvate dehydrogenase kinase, isoenzyme 4)
- Ifngr1 (interferon gamma receptor 1)
- Csf1r (colony stimulating factor 1 receptor)
- Oscar (osteoclast associated receptor)
- Pmepa1 (prostate transmembrane protein, androgen induced 1)
- Hcst (hematopoietic cell signal transducer)
- Adrb2 (adrenergic receptor, beta 2)
- Notch3 (notch 3)
- Atp6v0d2 (ATPase, H+ transporting, lysosomal V0 subunit D2)
- Jdp2 (Jun dimerization protein 2)
- Il17rb (interleukin 17 receptor B)
- Ptpre (protein tyrosine phosphatase receptor type E)
- Gpr68 (G protein-coupled receptor 68)
- Irs1 (insulin receptor substrate 1)
- Clec2d (C-type lectin domain family 2, member d)
- Lepr (leptin receptor)
- Inpp5d (inositol polyphosphate-5-phosphatase D)
- Il20ra (interleukin 20 receptor, alpha)
- Tmem178 (transmembrane protein 178)
- Rgs10 (regulator of G-protein signalling 10)
- Esrra (estrogen related receptor, alpha)
- Il6 (interleukin 6)
- GULOP
- Atp2a2 (ATPase, Ca++ transporting, cardiac muscle, slow twitch 2)
- Tnfrsf11a (tumor necrosis factor receptor superfamily, member 11a, NFKB activator)
- Hivep3 (human immunodeficiency virus type I enhancer binding protein 3)
- Cd44 (CD44 antigen)
- Selenow (selenoprotein W)
- Traf6 (TNF receptor-associated factor 6)
- Atp6v1h (ATPase, H+ transporting, lysosomal V1 subunit H)
- Cd40lg (CD40 ligand)
- Ptger4 (prostaglandin E receptor 4 (subtype EP4))
- Nfkb2 (nuclear factor of kappa light polypeptide gene enhancer in B cells 2, p49/p100)
- Cd47 (CD47 antigen (Rh-related antigen, integrin-associated signal transducer))
- Ptger2 (prostaglandin E receptor 2 (subtype EP2))
- Bbln (bublin coiled coil protein)
- Cnot3 (CCR4-NOT transcription complex, subunit 3)
- Csf1 (colony stimulating factor 1 (macrophage))
- Stat1 (signal transducer and activator of transcription 1)
- Siglec15 (sialic acid binding Ig-like lectin 15)
- Tmem64 (transmembrane protein 64)
- Xylt1 (xylosyltransferase 1)
- Sqstm1 (sequestosome 1)
- Gab2 (growth factor receptor bound protein 2-associated protein 2)
- Cldn18 (claudin 18)
- Vcp (valosin containing protein)
- Tlr4 (toll-like receptor 4)
- Igf2 (insulin-like growth factor 2)
- Tnfrsf11b (tumor necrosis factor receptor superfamily, member 11b (osteoprotegerin))
- Ank (progressive ankylosis)
- Gpc3 (glypican 3)
- Runx2 (runt related transcription factor 2)
- Plcg2 (phospholipase C, gamma 2)
- Nlrp3 (NLR family, pyrin domain containing 3)
- Fblim1 (filamin binding LIM protein 1)
- Fosl2 (fos-like antigen 2)
- Ccr2 (C-C motif chemokine receptor 2)
- Lep (leptin)
- Rassf2 (Ras association (RalGDS/AF-6) domain family member 2)
- Nos2 (nitric oxide synthase 2, inducible)
- Sh3bp2 (SH3-domain binding protein 2)
- Ptgs2 (prostaglandin-endoperoxide synthase 2)
- Il6st (interleukin 6 signal transducer)
- Dkk2 (dickkopf WNT signaling pathway inhibitor 2)
- Id1 (inhibitor of DNA binding 1, HLH protein)
